Ferroptosis drivers, FerrDb: gene and evidence
Organism: Homo sapiens

CGAS: The CGAS-STING1 pathway promotes zalcitabine-induced ferroptosis [CGAS promotes MDA, MDA promotes Ferroptosis; validated; PMID 32186434] We report, for the first time, that cGAS triggers ferroptosis via the ATF3–SLC7A11–GPX4 axis [cGAS promotes (ATF3/SLC7A11/GPX4), (ATF3/SLC7A11/GPX4) promotes Ferroptosis; validated; PMID 36116741] cGAS deficiency mitigated PM2.5-induced lung injury by inhibiting ferroptosis [CGAS promotes Ferroptosis; validated; PMID 39561560]
STING1: The CGAS-STING1 pathway promotes zalcitabine-induced ferroptosis [STING1 promotes MDA, MDA promotes Ferroptosis; validated; PMID 32186434] STING1 Promotes Ferroptosis Through MFN1/2-Dependent Mitochondrial Fusion [STING1 promotes Ferroptosis; validated; PMID 34195205] STING promotes ferroptosis through NCOA4-dependent ferritinophagy in acute kidney injury [STING1 promotes NCOA4, NCOA4 promotes Ferroptosis; validated; PMID 37634745] STING deficiency alleviates ferroptosis through FPN1 stabilization in diabetic kidney disease [STING1 promotes Ferroptosis; validated; PMID 38428828] STING knockout/knockdown mitigates ferroptosis [STING1 inhibits STAT3, STAT3 inhibits Ferroptosis; validated; PMID 38641125] Interestingly, STING deficiency alleviated liver damage, inhibited liver inflammation, as well as suppressed hepatic lipid peroxidation and ferroptosis in MTX-treated mice [STING promotes Ferroptosis; validated; PMID 39547058]
HDDC3: Ferroptosis-inducing erastin or cystine deprivation elevates MESH1, whose overexpression depletes NADPH and sensitizes cells to ferroptosis, whereas MESH1 depletion promotes ferroptosis survival by sustaining the levels of NADPH and GSH and by reducing lipid peroxidation [HDDC3 inhibits NADPH, NADPH inhibits Ferroptosis, HDDC3 inhibits GSH, GSH inhibits Ferroptosis, HDDC3 promotes Lipid ROS, Lipid ROS promotes Ferroptosis; validated; PMID 32462112]
MIR761: Additionally, circ-TTBK2 knockdown or miR-761 increase could retard cell prolifera_x0002_tion, invasion, and promote ferroptosis in glioma cells [MIR761 inhibits ITGB8, ITGB8 inhibits Ferroptosis; validated; PMID 32196629]
MDM2: MDM2 and MDMX promote ferroptosis by PPARα-mediated lipid remodeling [MDM2 promotes Lipid ROS, Lipid ROS promotes Ferroptosis, MDM2 inhibits PPARα, PPARα inhibits Ferroptosis; validated; PMID 32079652]
MDM4: MDM2 and MDMX promote ferroptosis by PPARα-mediated lipid remodeling [MDM4 promotes Lipid ROS, Lipid ROS promotes Ferroptosis, MDM4 inhibits PPARα, PPARα inhibits Ferroptosis; validated; PMID 32079652]
MIR214: MicroRNA-214-3p enhances erastin-induced ferroptosis by targeting ATF4 in hepatoma cells [miR-214 promotes Lipid ROS, Lipid ROS promotes Ferroptosis, miR-214 promotes malondialdehyde, malondialdehyde promotes Ferroptosis, miR-214 promotes Fe2+, Fe2+ promotes Ferroptosis, miR-214 inhibits glutathione, glutathione inhibits Ferroptosis, miR-214 inhibits ATF4, ATF4 inhibits Ferroptosis; validated; PMID 31960438] MicroRNA-214-3p aggravates ferroptosis by targeting GPX4 in cisplatin-induced acute kidney injury [MIR214 inhibits GPX4, GPX4 inhibits  Ferroptosis; validated; PMID 35366755] These findings suggest that miR-214-3p contributes to enhanced ferroptosis during MI at least partially via suppressing ME2 [MIR214 inhibits ME2, ME2 inhibits Ferroptosis; validated; PMID 37087800] MiR-214-3p promoted ferroptosis and downregulated the levels of glycolysis-related indexes in colon cancer cells by inhibiting CHPF [MIR214 inhibits CHPF, CHPF inhibits Ferroptosis; validated; PMID 38190270]
DLD: DLD links to ferroptosis induced by cystine deprivation or import inhibition. DLD gene silencing caused a significant reduction in cellular and lipid ROS levels induced by cystine deprivation but did not change intracellular GSH contents [DLD promotes Lipid ROS, Lipid ROS promotes Ferroptosis; validated; PMID 31931284]
WWTR1: TAZ removal confers ferroptosis resistance, while TAZS89A overexpression sensitizes cells to ferroptosis [WWTR1 promotes ANGPTL4, ANGPTL4 promotes NOX2, NOX2 promotes Ferroptosis; validated; PMID 31641008]
PRKCA: Similarly, genetic knockdown of PKCα significantly protected RMS cells from Erastin-induced cell death [PRKCA promotes Ferroptosis; validated; PMID 31173656]
LGMN: Legumain promotes tubular ferroptosis by facilitating chaperone-mediated autophagy of GPX4 in AKI [LGMN promotes Lipid ROS, Lipid ROS promotes Ferroptosis, LGMN promotes MDA, MDA promotes Ferroptosis, LGMN promotes Acsl4, Acsl4 promotes Ferroptosis, LGMN promotes Cox-2, Cox-2 promotes Ferroptosis, LGMN inhibits GPX4, GPX4 inhibits Ferroptosis; validated; PMID 33431801]
SMPD1: Importantly, genetic activation of ASM increases ferroptosis in cancer cells induced by various FINs [SMPD1 promotes Lipid ROS, Lipid ROS promotes Ferroptosis, SMPD1 inhibits System Xc-, System Xc- inhibits Ferroptosis, SMPD1 inhibits GSH, GSH inhibits Ferroptosis, SMPD1 inhibits GPX4, GPX4 inhibits Ferroptosis; validated; PMID 33414455]
MYCN: MYCN confers cell sensitivity to ferroptosis upon GPX4 inhibition [MYCN inhibits GPX4, GPX4 inhibits Ferroptosis, MYCN promotes TFRC, TFRC promotes Fe2+, Fe2+ promotes Ferroptosis, MYCN promotes TFRC, TFRC promotes Lipid ROS, Lipid ROS promotes Ferroptosis; validated; PMID 34011924] MYCN mediates cysteine addiction and sensitizes neuroblastoma to ferroptosis [MYCN inhibits GSH, GSH inhibits Ferroptosis; validated; PMID 35484422]
IFNA1: Together, our results demonstrate that the autoantibodies and the increased IFN-α in SLE sera downregulate the expression of GPX4 and lead to neutrophil ferroptosis [IFNA1 inhibits GPX4, GPX4 inhibits Ferroptosis; deduced; PMID 34385713] Therefore, IFN-γ/TNF-α can also activate ferroptosis by upregulating ACSL4 expression in keratinocytes, thereby promoting the inflammatory response [IFNA1 promotes ACSL4, ACSL4 promotes Ferroptosis; validated; PMID 35868067]
IFNA2: Together, our results demonstrate that the autoantibodies and the increased IFN-α in SLE sera downregulate the expression of GPX4 and lead to neutrophil ferroptosis [IFNA2 inhibits GPX4, GPX4 inhibits Ferroptosis; deduced; PMID 34385713]
IFNA4: Together, our results demonstrate that the autoantibodies and the increased IFN-α in SLE sera downregulate the expression of GPX4 and lead to neutrophil ferroptosis [IFNA4 inhibits GPX4, GPX4 inhibits Ferroptosis; deduced; PMID 34385713]
IFNA5: Together, our results demonstrate that the autoantibodies and the increased IFN-α in SLE sera downregulate the expression of GPX4 and lead to neutrophil ferroptosis [IFNA5 inhibits GPX4, GPX4 inhibits Ferroptosis; deduced; PMID 34385713]
IFNA6: Together, our results demonstrate that the autoantibodies and the increased IFN-α in SLE sera downregulate the expression of GPX4 and lead to neutrophil ferroptosis [IFNA6 inhibits GPX4, GPX4 inhibits Ferroptosis; deduced; PMID 34385713]
IFNA7: Together, our results demonstrate that the autoantibodies and the increased IFN-α in SLE sera downregulate the expression of GPX4 and lead to neutrophil ferroptosis [IFNA7 inhibits GPX4, GPX4 inhibits Ferroptosis; deduced; PMID 34385713]
IFNA8: Together, our results demonstrate that the autoantibodies and the increased IFN-α in SLE sera downregulate the expression of GPX4 and lead to neutrophil ferroptosis [IFNA8 inhibits GPX4, GPX4 inhibits Ferroptosis; deduced; PMID 34385713]
IFNA10: Together, our results demonstrate that the autoantibodies and the increased IFN-α in SLE sera downregulate the expression of GPX4 and lead to neutrophil ferroptosis [IFNA10 inhibits GPX4, GPX4 inhibits Ferroptosis; deduced; PMID 34385713]
IFNA13: Together, our results demonstrate that the autoantibodies and the increased IFN-α in SLE sera downregulate the expression of GPX4 and lead to neutrophil ferroptosis [IFNA13 inhibits GPX4, GPX4 inhibits Ferroptosis; deduced; PMID 34385713]
IFNA14: Together, our results demonstrate that the autoantibodies and the increased IFN-α in SLE sera downregulate the expression of GPX4 and lead to neutrophil ferroptosis [IFNA14 inhibits GPX4, GPX4 inhibits Ferroptosis; deduced; PMID 34385713]
IFNA16: Together, our results demonstrate that the autoantibodies and the increased IFN-α in SLE sera downregulate the expression of GPX4 and lead to neutrophil ferroptosis [IFNA16 inhibits GPX4, GPX4 inhibits Ferroptosis; deduced; PMID 34385713]
IFNA17: Together, our results demonstrate that the autoantibodies and the increased IFN-α in SLE sera downregulate the expression of GPX4 and lead to neutrophil ferroptosis [IFNA17 inhibits GPX4, GPX4 inhibits Ferroptosis; deduced; PMID 34385713]
